Organism: Homo sapiens
Source: Orphanet rare diseases and associated genes

Associated genes (1):
- ALK (ALK receptor tyrosine kinase): major susceptibility factor, PMID:20301782

Disease: Ganglioneuroblastoma
Ganglioneuroblastoma is a rare type of primitive neuroectodermal tumor (PNET), affecting almost exclusively infants and young children under the age of 10, usually occurring in the posterior mediastinum, adrenal medulla and extra-adrenal retroperitoneum (but sometimes in the neck and pelvis), with metastasis most often presenting in the bones, and characterized clinically by pain, stridor, shortness of breath, peripheral neurological signs, superior vena cava syndrome and congenital Horner syndrome, depending on the location of the tumor.
Identifier: ORPHA:251877
Parent terms: is a Central nervous system embryonal tumor; is a Pediatric nervous system cancer
